# Lymphocyte (id:380)

Organism: Homo sapiens
Source: Enrichr library HuBMAP ASCT plus B augmented w RNAseq Coexpression
Set type: marker genes of a cell type
Resource: https://hubmapconsortium.github.io/ccf-asct-reporter/

Genes (99):
- TRBV19 (T cell receptor beta variable 19)
- TRBV29-1 (T cell receptor beta variable 29-1)
- CORO1A (coronin 1A)
- LTB (lymphotoxin beta)
- TMC8 (transmembrane channel like 8)
- CD48 (CD48 molecule)
- ITK (IL2 inducible T cell kinase)
- CST7 (cystatin F)
- SIT1 (signaling threshold regulating transmembrane adaptor 1)
- LCK (LCK proto-oncogene, Src family tyrosine kinase)
- CD52 (CD52 molecule)
- TRAV19 (T cell receptor alpha variable 19)
- TIGIT (T cell immunoreceptor with Ig and ITIM domains)
- TRGC2 (T cell receptor gamma constant 2)
- TRBV7-9 (T cell receptor beta variable 7-9)
- ARHGAP30 (Rho GTPase activating protein 30)
- ZNF831 (zinc finger protein 831)
- ACAP1 (ArfGAP with coiled-coil, ankyrin repeat and PH domains 1)
- TRDC (T cell receptor delta constant)
- TRAT1 (T cell receptor associated transmembrane adaptor 1)
- GZMM (granzyme M)
- GIMAP7 (GTPase, IMAP family member 7)
- SIRPG (signal regulatory protein gamma)
- P2RY10 (P2Y receptor family member 10)
- TRBV5-1 (T cell receptor beta variable 5-1)
- UBASH3A (ubiquitin associated and SH3 domain containing A)
- GNLY (granulysin)
- IL18RAP (interleukin 18 receptor accessory protein)
- PYHIN1 (pyrin and HIN domain family member 1)
- FASLG (Fas ligand)
- CD244 (CD244 molecule)
- TAGAP (T cell activation RhoGTPase activating protein)
- CD5 (CD5 molecule)
- XCL2 (X-C motif chemokine ligand 2)
- PSTPIP1 (proline-serine-threonine phosphatase interacting protein 1)
- TRBV2 (T cell receptor beta variable 2)
- GZMK (granzyme K)
- CD8B (CD8 subunit beta)
- CD247 (CD247 molecule)
- NKG7 (natural killer cell granule protein 7)
- SLAMF1 (signaling lymphocytic activation molecule family member 1)
- SELL (selectin L)
- SASH3 (SAM and SH3 domain containing 3)
- TRAV12-2 (T cell receptor alpha variable 12-2)
- ZAP70 (zeta chain of T cell receptor associated protein kinase 70)
- TRAV12-3 (T cell receptor alpha variable 12-3)
- TRAV17 (T cell receptor alpha variable 17)
- GZMH (granzyme H)
- GIMAP5 (GTPase, IMAP family member 5)
- CD2 (CD2 molecule)
- SLAMF6 (SLAM family member 6)
- PRF1 (perforin 1)
- TRBV7-2 (T cell receptor beta variable 7-2)
- TRGV10 (T cell receptor gamma variable 10 (non-functional))
- TRBC1 (T cell receptor beta constant 1)
- CD3D (CD3 delta subunit of T-cell receptor complex)
- IL2RG (interleukin 2 receptor subunit gamma)
- ARHGAP9 (Rho GTPase activating protein 9)
- CD7 (CD7 molecule)
- CD40LG (CD40 ligand)
- GPR171 (G protein-coupled receptor 171)
- CD3E (CD3 epsilon subunit of T-cell receptor complex)
- CD3G (CD3 gamma subunit of T-cell receptor complex)
- TRBV20-1 (T cell receptor beta variable 20-1)
- BIN2 (bridging integrator 2)
- S1PR4 (sphingosine-1-phosphate receptor 4)
- DOK2 (docking protein 2)
- RASAL3 (RAS protein activator like 3)
- NCR3 (natural cytotoxicity triggering receptor 3)
- TBX21 (T-box transcription factor 21)
- CD96 (CD96 molecule)
- THEMIS (thymocyte selection associated)
- TBC1D10C (TBC1 domain family member 10C)
- TRAC (T cell receptor alpha constant)
- IL2RB (interleukin 2 receptor subunit beta)
- ITGAL (integrin subunit alpha L)
- TRAV13-1 (T cell receptor alpha variable 13-1)
- PTPRCAP (protein tyrosine phosphatase receptor type C associated protein)
- ZNF683 (zinc finger protein 683)
- TRBC2 (T cell receptor beta constant 2)
- CTSW (cathepsin W)
- JAML (junction adhesion molecule like)
- TRAV4 (T cell receptor alpha variable 4)
- GRAP2 (GRB2 related adaptor protein 2)
- SNX20 (sorting nexin 20)
- GPR174 (G protein-coupled receptor 174)
- GZMB (granzyme B)
- TRBV27 (T cell receptor beta variable 27)
- TRAV14DV4 (T cell receptor alpha variable 14/delta variable 4)
- CXCR3 (C-X-C motif chemokine receptor 3)
- CD6 (CD6 molecule)
- CD8A (CD8 subunit alpha)
- ICOS (inducible T cell costimulator)
- TRBV6-5 (T cell receptor beta variable 6-5)
- TRAF3IP3 (TRAF3 interacting protein 3)
- SH2D1A (SH2 domain containing 1A)
- GZMA (granzyme A)
- KLRB1 (killer cell lectin like receptor B1)
- HCST (hematopoietic cell signal transducer)
